# abnormal extraglomerular mesangial cell morphology

Organism: Mus musculus
Source: Mouse Genome Informatics, Mammalian Phenotype annotations of single-gene genotypes

any structural anomaly of the light-staining cells in the kidney found outside the glomerulus, near the vascular pole and macula densa; lacis cells form the juxtaglomerular apparatus in combination with two other types of cells: the macula densa of the distal convoluted tubule and juxtaglomerular cells of the afferent arteriole

Genes whose perturbation gives this phenotype (1):
- Nr3c2 (nuclear receptor subfamily 3, group C, member 2): Nr3c2<tm1Gsc>/Nr3c2<tm1Gsc> PMID:9689096

Identifier: MP:0011302
Synonyms: abnormal Goormaghtigh cell morphology; abnormal lacis cell morphology
Parent terms: is a abnormal juxtaglomerular apparatus morphology; is a abnormal extraglomerular mesangium morphology
